Kinase: TEC (tec protein tyrosine kinase)
Organism: Homo sapiens
Source: KEA3, PhosphoSitePlus 2021 library
Content: substrates from PhosphoSitePlus

Substrates (6):
- ITK (IL2 inducible T cell kinase)
- TEC (tec protein tyrosine kinase)
- BTK (Bruton tyrosine kinase)
- FGF2 (fibroblast growth factor 2)
- BMX (BMX non-receptor tyrosine kinase)
- PTPN18 (protein tyrosine phosphatase non-receptor type 18)
